Relations of Homo sapiens TRIM59 in curated interaction databases, through Pathway Commons

TRIM59 interacts with ABHD5 (IntAct/BioGRID) [PMID 28514442, 32867817, 33961781]; ADGRG5 (IntAct/BioGRID) [PMID 28514442, 33961781]; ANKRD33 (IntAct/BioGRID) [PMID 32296183]; ANXA2 (BioGRID) [PMID 30585270]; ANXA5 (BioGRID) [PMID 30585270]; BLZF1 (IntAct/BioGRID) [PMID 32296183]; CCDC33 (BioGRID) [PMID 32296183]; CDK5 (BioGRID) [PMID 31488827]; CLDN4 (IntAct/BioGRID) [PMID 32296183]; CSGALNACT2 (IntAct/BioGRID) [PMID 28514442, 33961781]; ECSIT (BioGRID) [PMID 22588174]; EIF2B1 (IntAct/BioGRID) [PMID 32296183]; ESR1 (HPRD) [PMID 15941852]; ESR2 (HPRD) [PMID 15941852]; GPX4 (BioGRID) [PMID 36417114]; HSD17B4 (BioGRID) [PMID 33961781]; KPNA1 (BioGRID) [PMID 31488827]; KRTAP13-3 (IntAct/BioGRID) [PMID 32296183]; MACROH2A1 (BioGRID) [PMID 31488827]; MAPK14 (BioGRID) [PMID 36736316]; MDM2 (BioGRID) [PMID 30585270]; MEI4 (IntAct/BioGRID) [PMID 32296183]; MRPL12 (IntAct/BioGRID) [PMID 32296183]; NECAB2 (IntAct/BioGRID) [PMID 32296183]; NRM (IntAct/BioGRID) [PMID 25416956, 31515488, 32296183].
TRIM59 interacts with PIN1 (BioGRID) [PMID 31488827]; PKNOX1 (IntAct) [PMID 35914814]; PLLP (IntAct/BioGRID) [PMID 32296183]; PPM1B (BioGRID) [PMID 31875525]; PTEN (BioGRID) [PMID 32165307]; RAD23B (BioGRID) [PMID 30585270]; RASSF3 (IntAct/BioGRID) [PMID 32296183]; RHOC (BioGRID) [PMID 31871319]; RHOU (BioGRID) [PMID 26598620]; SEC22A (IntAct/BioGRID) [PMID 32296183]; SNAP47 (IntAct/BioGRID) [PMID 32296183]; STAT3 (BioGRID) [PMID 29386185, 30902544, 34625908, 36523164]; TP53 (BioGRID) [PMID 25046164]; TRIM25 (BioGRID) [PMID 29117863]; UBC (BioGRID) [PMID 30585270]; UBE2J2 (IntAct/BioGRID) [PMID 32296183]; UBE2W (IntAct/BioGRID) [PMID 32296183]; VTI1B (IntAct/BioGRID) [PMID 25416956, 31515488, 32296183]; YWHAQ (BioGRID) [PMID 30585270]; YWHAZ (BioGRID) [PMID 30585270]; ZDHHC21 (IntAct/BioGRID) [PMID 32296183]; ZDHHC22 (IntAct/BioGRID) [PMID 25416956, 29892012, 31515488, 32296183].